AT2G33550 binding targets
Arabidopsis thaliana, Plant Cistrome DAP-seq (O'Malley et al. 2016)

Family: Trihelix
Product: Homeodomain-like superfamily protein
GEO sample: GSM1925664
Assay: DAP-seq on PCR-amplified, unmethylated leaf genomic DNA
Peaks: 8651
Target rule: peak summit from 1,000 bp upstream to 200 bp downstream of the gene start

Genes with a peak near their start (2393):
AT4G16080, AT1G22180, AT1G64010, AT5G66340, AT2G42950, AT1G75717, AKR4C11, AT4G33940, PTM, XCT, AT2G17960, AT3G49950, EML2, AT3G12965, UPF3, TFIIB, PME1, AT3G02930, ABCG24, VLN1, AT2G03490, CID4, AT3G26430, AT4G24265, AT3G44870,
AT3G61198, AT3G18773, AT5G10580, AT3G01400, AT3G27050, AT1G02750, AT4G34630, eIF6A, AT1G20100, AT1G05925, SPPL5, NAC077, AT1G28820, RTFL20, AT4G31680, STRS2, ABCG17, AT1G10380, AT5G06330, AT5G25510, AT1G77746, AT1G31080, VTE5, FLS6, AT1G41920,
AT2G42710, BUB3.2, GRF9, AT3G55180, AT3G09760, AT1G47940, AT1G59910, AT4G03965, AT1G58242, SPA2, AT3G58950, NAPRT1, AT3G11590, AT5G45990, AT1G15810, AT5G63820, AT1G14010, AT2G31432, HB-3, AT5G19900, AT4G15690, SCRL7, AT1G77290, OFP17, PIP3,
BGLU13, AT5G58375, AT3G46350, AT3G57830, RR18, AT3G15290, AT4G24440, AT1G63535, AT1G01300, LAF3, VCL1, AT1G18460, CSLA07, AT5G10340, AT2G37480, c-NAD-MDH3, AT2G03630, AT2G43460, REF6, CHR24, AT1G09995, AT4G35530, AT5G09700, AT4G38640, AT3G58330,
CLE6, CYP724A1, LAP1, KCS6, KIN11, AT5G53150, AT2G21160, AT4G08267, AT3G05155, GH9B9, SLAH1, AT2G39950, NRPB6B, ATCHX5, AT5G51570, ETL1, KNATM, AT3G42628, CYP79B3, AT4G30760, AFP2, AT3G18930, AMK2, AT1G63740, AT5G61800,
AT5G59500, MIF3, AT1G15280, MAC5C, AT3G44006, AT1G04720, AT3G03960, AT1G36990, PLS, PRA1.G2, AT3G24230, AT4G22560, AT1G06540, AT1G28720, MIR399a, TED3, AT3G32905, AT3G23620, AT3G22580, AT2G45780, CHC1, PnsL3, PIRL2, EDA24, AT3G05937,
AT1G67210, GLU1, AT5G56370, AT2G11773, AT1G04770, AT3G52500, AT3G03970, AT1G03390, AT2G18330, U1A, AT2G43700, AT1G31460, EXO70G2, AT5G65685, AT4G32190, RPN5B, NTF2A, AT2G17530, AtRZ-1b, CNGC5, AT2G36330, AT5G61670, AT3G45450, AT3G60560, AT5G47610,
AT5G65820, AT1G01870, GASA6, PIP2;8, AT5G64190, EMB3136, SULA, AT3G19740, CASP5, MEE14, AT3G24830, AT3G02070, AT4G26965, AT3G04300, AT1G13380, ACO2, AT5G15570, ORC5, BZIP9, AT4G31480, IMD1, WRKY66, AT3G03880, AT5G11475, AT5G07910,
GLR2.7, AT3G22275, STN8, ARK3, AT1G12310, MUB4, AT4G28397, AT3G14460, IRX6, AT1G26900, OXP1, RTL3, AT2G43370, BPS2, AT2G35744, AT3G61950, AT5G17073, AT4G00165, AT3G20710, AT3G25720, AT5G50290, FUS6, AT2G28590, AT2G01130, MIR164a,
AT3G28750, AT3G28990, AT1G79910, AT1G56660, AT3G43240, SBH2, TIF3H1, AT4G16235, AT1G53760, AT3G45243, AT3G18350, CP12-3, LOI1, AT2G19540, AT5G48710, AT3G48195, CAX6, AO1, AT1G51400, AT3G52790, EBF2, RRF, AT2G35742, XTH12, AT5G59410,
AT2G42060, AT1G56320, EARLI1, SNF4, AT4G39590, QWRF7, AT1G51520, PGK, AT5G18320, emb1427, SUC9, AT3G11920, AT5G62950, UPB1, SFGH, AT3G44740, AT1G58110, AT5G56710, AT2G01800, AT5G54165, AT2G41590, FAD5, AT2G35215, AT1G60410, AT4G15165,
ABCI1, SAUR15, AT5G39870, PRAF1, AT1G61590, AT3G63510, TPP2, AT4G03443, AT1G05136, ABIL3, AT5G22530, AT3G09670, AT3G21470, AT4G23040, PUB8, AT3G01560, AT3G25233, AT2G08986, AT5G25475, ERD14, AT2G26695, WCRKC2, AT4G15990, AT4G19220, AT4G38070,
AT2G43660, AT3G23900, SIGF, SQD1, AT5G44730, AT1G31690, SCO3, AT3G07400, CRCK1, ftsh4, AT5G07490, ADF4, AT3G52730, AT1G01320, AT2G16890, AT5G43960, AT5G07842, A7, AT5G53930, AT5G03970, LpxA, PPOX, AT1G65230, AT2G23890, AT1G03010,
AT5G10625, WIH3, AT1G62320, CKS2, AT3G56200, AHBP-1B, NPQ1, AT5G64030, AT3G22870, AMT2, AT5G16500, MOS6, AT1G31040, AT2G38150, ATG12A, AT1G31730, AT5G52090, RAD23B, BAM2, AT4G03038, AT5G29210, TBL28, EMB1080, AT3G52520, AT3G27835,
ALN, AT3G01520, AT3G58800, AT1G80750, AT1G67875, ECA2, AT1G21470, AT5G52620, AT1G12320, PYL3, AT4G31880, AT5G40060, AT1G43320, PGL4, AT5G66558, AT4G03635, LCR36, AT1G48315, AT5G21080, AT3G21410, AT4G11610, AT4G17720, AT3G01345, AT2G02660, AT3G16970,
AT3G07510, CLE25, AT3G13120, AT1G14020, AT2G26340, AT3G21945, SCD1, AT5G47190, ADR1-L3, AT2G33796, AT1G13050, WLIM2b, AT1G18490, SIG4, RUG2, AT3G60245, AT2G18930, AT3G19080, AT1G35516, AT2G43270, AT5G57181, AT5G26620, TOM22-V, SK18, AT3G21080,
AT5G59105, AT1G71866, AT5G28824, AT5G05530, ADA2A, AT2G07687, AT1G55040, SCR, AT1G58220, RK2, ETC1, ORP3C, FUS3, MGE1, AT3G01313, AT1G15230, AT3G59845, PTB1, AT5G13917, AT5G35230, AT5G41650, AT5G34828, RIP5, AT3G25120, AT4G16155,
DPMS1, AT4G14368, AT3G45770, AT3G44713, AT3G54000, BI1, PUR7, AT5G26100, AT1G68490, AT4G18975, AT2G09838, AT1G15930, GAMMA CA2, TLP6, HB18, AT3G13680, PSY, SETH1, AT1G21281, AT1G69990, AT3G54270, APY1, AT2G01410, AT3G10750, MYB106,
AT3G26550, AT2G16220, G6PD6, AT5G05130, SAG24, ALAAT2, AT2G25320, CBSX5, AT1G14470, AT2G43640, AT1G48090, AT4G30410, AT1G13760, AT3G13340, AHA10, AT5G37170, AT5G15254, TSF, AT1G79660, AT2G41920, AT1G35560, ATRZ-1A, FMO GS-OX1, MC8, AT1G07930,
RBP47A, AT3G58590, AT4G31810, AT2G43930, AT1G65170, AT3G01316, AT5G49334, AT2G34610, AT3G61770, AT3G22290, AT2G36630, AT3G07710, PIA1, AT5G53451, AT4G12810, AT5G12350, AT1G25682, AT1G43330, AT4G05095, TAFII15, AT3G20720, AT4G33890, MOS2, AAC3, AT2G19530,
AT3G29740, ARF3, AT1G26450, AT5G20940, STH, emb1027, RL3, AT1G71910, ECA4, UBC31, SAUR9, AT4G33985, ZIP4, AT4G30380, ARI3, AT1G79870, AT4G25710, PIFI, IQD28, AtRZ-1c, AT2G31990, RTFL15, AT2G27730, AT2G27590, PAE2,
AT5G16060, AT3G12835, AT3G17560, RPN12b, AT3G18510, MEI1, AT4G07950, ATHSP22.0, AT4G25040, AT3G14430, RUS3, LRE, AT2G02050, AT5G40180, AT1G15125, AT2G31210, AT1G25530, INT1, AT5G02060, APRL5, AT2G37290, AT5G59350, AT2G21260, AT5G51410, TPPI,
AT1G11710, AT1G16260, PCS1, AT3G62940, MYB48, AT1G63540, AT1G28740, XTH6, AT1G63170, AT5G25850, NUDT22, AT3G60210, BZS1, AT1G07870, IAA18, NBS1, AT5G13920, FLS4, GFA2, RIP1, AT2G42360, AT1G55928, AT3G13275, AT1G66910, FIB,
FTSH6, AT1G54720, BGAL11, LSH5, AT1G44790, AT5G48370, MEF1, AT1G28260, AT2G39390, ERCC1, AT5G67460, AT5G52810, AT5G10200, AT3G24730, AT5G44440, AT5G22870, GIP2, AT3G07110, AT1G62305, AT2G30100, CYP707A3, AT3G26440, AT2G38090, AT5G60700, PFS2,
SLAH4, AT3G29580, FRO7, AT5G67640, AT1G28040, GlcNAc1pUT2, AT4G14103, GSR2, AT5G52080, HOS10, AT2G24460, AT5G54700, AT2G21580, MYB0, G3Pp5, AT1G28020, NVL, TAR1, AT3G05975, AT3G50860, CNGC8, MPI7, AT2G32240, MCM8, AT1G36992,
AT3G52740, AT1G49390, AT1G10745, PDF1, AT1G53450, AT5G40670, AT4G36750, AHL18, AT5G55960, AT1G61700, SWP, AT3G01690, AT1G76400, AT5G57890, AT4G05553, DGK7, AT3G19550, PLMT, BAG4, AT1G68680, ABCF1, AT2G42650, AT3G22150, AT2G43670, ArRABA1h,
AT3G45200, AT5G53230, PLDDELTA, MEE34, AT3G11800, PGSIP4, MCM6, AT4G33170, AT3G44610, UKL4, AT1G11240, AT2G21640, AT5G17820, ckl4, ARF6, AT3G05560, AUF2, AT5G22780, AT4G14104, AT1G74680, AT2G33550, AT3G03272, GSTU16, AT3G07290, AT5G67630,
HDA3, AT4G26460, AT4G31170, P5CS2, AT3G22730, AT2G45590, AT4G33930, RLP42, AT5G39450, AT5G40400, AT4G16807, SOB5, AT2G40070, AT2G07110, QUA1, AT1G02600, AT1G33230, RPL12-B, AT4G08370, AT5G02070, AT1G69510, AT4G04630, AT1G06700, AT3G19595, AT5G63168,
MAGO, AT1G16270, AT4G12500, AT3G59068, AT5G10130, ALB3, AT3G56050, PDK1, CLV1, BIGYIN, AT2G36854, AT5G65260, AT1G56420, ARR3, ARPC1B, FKBP15-1, G6PD3, AT3G32896, UVH3, AT3G60540, AT2G12475, AT5G17070, AT2G25735, AT5G38000, SQS1,
AT2G10921, ATPQ, AT1G32630, ARK2, RPL24A, AT1G24577, PANC, SCE1, AT2G14255, ATAUX2-11, GAD4, CYP86A7, AT5G51845, AT1G70870, AT4G10450, AT2G36520, CARAB-AK-LYS, AGD11, AT3G56810, AT5G16720, AT1G05950, AT2G41250, AT5G46070, AT4G33400, AT1G50325,
AT4G00920, AT3G58670, AT5G47170, TSA1, PUX5, AT3G15260, PP2-B13, XIH, AT2G31215, AT1G16320, AT5G12910, PAI3, AT5G46150, AT4G13790, SRO2, cPT8, AT1G26460, AT3G30235, AT4G15075, AT1G65481, AT1G53710, AT4G11390, FAF2, AT2G35030, ARO4,
PUCHI, AT2G18920, AT1G18070, AT5G62576, AT4G08790, AT1G67760, AT1G09390, LBD8, AT3G51410, AGL82, BCS1, PDLP1, AT3G53550, ABCB25, AT2G31440, AT1G77940, PDE345, AT3G01185, FLA3, LBD29, AT2G47890, AT5G55380, AT3G52302, AT1G67670, AT5G65305,
AT1G75230, AT5G53270, AT3G50910, AT3G06710, AT5G57570, CYP86C1, AT1G73610, AT1G27090, AT3G59490, LIN2, ZPR3, AT2G29260, AT1G48570, U6-29, AT3G14860, AT5G24370, SETH5, PUR ALPHA-1, AT1G53543, AT1G64290, scpl18, IAA14, AT3G46840, AT1G11930, AT1G06560,
UBQ7, AT1G64235, emb2170, AT1G65130, AT1G14460, OFP2, NSP1, AT3G16650, ADR1-L2, AT5G66240, bZIP6, AT5G56850, ftsh3, AT4G25920, AT1G12100, AT5G38010, AT3G49000, ATE2F2, UBP11, ARF12, CDKB2;1, AT3G45990, AT1G70550, MIR156f, AT5G51055,
TTA2, GH9B14, AT4G10260, AT2G38390, HD2B, AT1G10000, AT4G38545, AT5G65180, NAC027, RANGAP1, AT2G44760, AT3G28956, FAO3, AT5G02550, AT1G18735, MIR867, SBP1, AT1G71691, AT1G65483, MYB50, AT1G55365, AT5G16160, AT5G60930, AT3G26860, AT2G02960,
AT4G21705, AT2G42940, AT3G46680, AT3G57958, AT5G39880, AT3G07310, AT4G25890, ACD32.1, AT2G16586, FPS2, MIR167b, AT1G06250, AT3G57990, AT3G03140, AT3G29130, PLA-I{beta]2, AGT3, AT4G38150, AL2, TCP24, AT1G13540, emb1138, AT1G76200, AT3G62360, AT5G05720,
AT5G15750, AT1G30860, AT1G01640, AT1G69460, DI21, AT1G72290, ZW18, PEX11D, AT1G15240, SMAP2, AT5G37870, OASC, AT2G20250, AT5G49060, AT1G70680, AT3G07500, AT4G14840, KEA4, AT5G51130, AT1G21529, AT5G15040, AT5G17510, AT1G23724, AT1G80500, SUVR2,
AT5G14050, AT3G11165, AT3G52765, DRD1, AT1G78750, AT5G40340, AT1G70190, AT2G24440, PBB1, AT4G34881, AT2G36632, AUG6, AT5G07860, AT1G29090, AT1G15800, AT5G47830, MEE22, AT4G30750, SYTA, KAN2, AT3G03130, DL1D, AT4G12917, SLY1, HB31,
AT2G41840, AT2G31218, CRR1, AT3G03280, AT1G26410, AT3G02960, AT5G23900, AT5G53750, DRP3B, UGT71C5, AT2G20280, NPSN11, AT5G33300, AT2G44830, AT4G21140, ROC2, AT3G25130, ATSRL1, PRA1.B2, AT5G02540, AT5G64480, AT2G40240, AT3G16780, AT1G79640, CYP71A16,
GRP4, AT2G38823, AT2G47250, AT3G54830, AT1G79010, CRR7, AT4G38550, NF-YB5, AT1G64563, AT4G37830, AT3G50590, AT5G41840, AT5G50370, CESA6, RPL10B, GTF2H2, AT5G58410, CYP71B38, AT5G65015, AT5G20370, AT1G11915, EMF1, ARFB1A, AT1G03040, MYB79,
BEH4, AT5G07850, NHL1, AT3G49970, AT1G65280, AT2G18320, AT4G06583, BIR6, GYRB2, CML38, AT3G51370, AT1G77780, AAE15, AT1G72410, RFC3, AT3G62160, AT5G38790, NCBP, AT3G50210, AT3G58920, AT5G19290, TCP9, AT2G14870, PAD1, AT5G66052,
AT2G45620, AT5G48320, AT5G62580, AT3G22057, AT2G01010, AT1G24420, AT5G51795, AT4G15940, AT4G29450, PHP, AT1G34400, ACT9, AT5G41860, AT1G61540, AT4G08967, AT1G58122, AT3G06700, AT2G26780, AT4G09490, AT5G42050, AT1G77620, AT5G13780, NIP6;1, IAGLU, ZIP9,
FRO4, EXPB1, AT2G05410, CFIM-25, IMPA-1, SDH8, AT5G63700, AT2G39240, AT5G56350, AT1G20580, AT3G30200, PANK2, EMB1135, AT3G55170, TPS10, AT4G08406, SD1-13, SUVR4, AT5G01215, AT5G06865, AT4G40030, AT3G02560, AT1G52300, AT1G44770, AT5G52530,
PSBR, ACBP3, AT3G09970, AT4G13450, NDF5, MGT1, AT1G74280, AT4G18395, AT3G22100, AT1G76510, AT4G00905, PLDGAMMA3, FAR6, AT3G03920, SQS2, AT1G72620, AT3G20966, AT4G22350, AT3G28230, TRM15, RNS2, AT4G08960, AT2G31100, AT5G15820, AT5G48270,
HAB1, AT1G25570, emb1381, AT1G72230, AT1G10610, TRM14, AT1G35320, PPT2, AT1G15610, TCP10, ATU2AF65A, AT5G20260, PPX2, THFS, APC8, ESE2, AT3G62260, EDA36, AT2G20330, WRKY49, EDA7, AT4G26980, AT3G47560, AT3G26855, AT4G05040,
PP2-B4, AT1G30690, AT2G17190, pde191, AT1G43040, AT3G28500, AT3G26610, AT5G62760, NAC006, AT4G10320, AT3G50845, AT1G63570, MEE4, AT3G03170, LURE1.5, AT5G01910, AT1G16430, AT5G47740, PANB2, AT1G30925, AT5G17160, COBL8, AT2G31600, AT4G32340, ROC7,
AT3G17550, AT4G30180, EMB2083, AT1G71450, AT1G01355, AT4G22360, AT5G42880, FRS9, AT2G32320, AT5G49210, SGS3, AT5G21030, CXIP4, AT1G49050, AT2G34950, AT4G16095, AT4G30620, PEX6, AT3G11773, LEA14, CAC3, AT1G47410, AT5G14350, NAS1, AT1G21510,
AT3G28223, CRK12, NPC5, OBP1, AT1G23350, MLP168, WRKY29, NHX4, CYCP1;1, AT3G44380, AT1G53542, AT5G01020, AT4G22505, AT2G25737, AT4G01590, AT2G02770, AAC1, PAD4, PHT1;4, AT2G16250, AT2G24650, AT5G18260, DIN11, OXS2, AT1G74580,
AT5G06110, DAF1, AT5G61360, AT2G07640, AT1G51430, AT2G39130, AT2G24880, GLR1.1, AT5G53486, CWINV2, AT4G08160, UBP7, CYP708A1, CYP96A15, LDL1, AT4G16008, EMB2423, RABG3d, AT1G73930, AGO7, AT5G48040, EMB1687, AT4G00200, AT2G46567, AT3G61410,
NRT1:2, CHX6B, AT4G09130, AT2G22280, AT2G43720, AT3G54802, MCM3, HSP23.6-MITO, AT5G65400, AT5G17930, GER1, AT1G56730, TCP17, AT5G24070, AT5G66580, AT1G79950, HD2C, AT5G43066, AT3G21781, AT1G05910, AT2G06845, AT1G10090, CDPMEK, AT1G31760, AT3G13335,
RAN1, AT1G65870, AT3G24360, UBQ5, AT1G21925, AT4G01516, FBH3, AT5G51910, AT2G32315, AT4G30872, NAC058, AT3G48640, AT5G10160, AT5G01950, ULT2, AT4G19829, AT5G66567, RFC2, AT5G63960, FAP3, RD19, HINT 2, AT2G39280, AT4G17280, AT4G16447,
AT1G08360, NRPC1, MET18, AT2G01870, AT4G39560, AT2G16930, AT1G53815, AT5G25170, DCF, AT1G03340, AT3G52760, GN, AT2G40050, AT4G14480, AT2G01023, AT2G14390, AT1G12530, AT5G11290, AT3G15280, AT3G01311, ATKRS-1, AT4G23050, AT2G27520, AT5G63080, OWL1,
AT1G59690, VSR2, AT4G19910, AT2G38030, AFB5, MAP70-4, RBL10, GPT2, AT3G60972, CBF2, WIP1, AT2G39410, AT4G38980, ELF8, AT3G32150, DDL, AT3G59500, ATE1, LSM2, BBX17, ATG8G, AT2G18780, NLA, ATS3, AT2G40350,
AT4G01670, AT3G13229, SYP32, MUB1, SR34a, AT1G07660, AT5G04250, FTSZ2-1, AT3G48790, AT5G19890, AT4G16030, AT1G01910, AT4G17390, AT2G27740, RAB1A, AT4G19590, AT2G40205, AT1G73480, AT4G14650, AT2G39400, AT5G17960, AT1G11690, AT1G32620, AT1G06475, AT3G57000,
AT3G19895, AT5G65880, AGL38, AT3G22220, AT3G06950, E2F3, AT2G22030, AT4G09840, AT1G35780, ALE2, CRF7, AT4G08691, AT3G28925, AT5G11750, AT5G04860, SAY1, ERA1, AT1G48095, AT5G15710, AT3G60710, AT4G23540, PSRP2, AT4G11570, AT4G27435, NAC057,
CLC2, PRMT4B, AT3G45390, HAP2, AT1G25275, SUT4, AFP3, AT2G36430, AT1G79970, HAT9, ALG12, THO7, AT4G16355, EIF4A-III, AT3G49840, PMS1, AT3G21120, AT2G20830, AT5G36210, AT5G07670, AT5G04710, PGIP2, AT5G60460, AT1G69470, AT3G20350,
AT3G55570, PTAC18, VHA-A2, AT2G19060, XIE, AT1G67180, TIM23-1, AOC3, AT1G68580, VLN4, PSAT1, AT5G02710, AT1G55880, AT5G41460, MIM, AT1G58007, AT5G17280, AT5G36930, DSPTP1, AT1G60783, RABH1d, AT4G36140, AT4G23030, CB5-C, LYM3,
AT1G24030, mtHsc70-1, AT4G05494, AT2G02170, ATG3, AT4G39240, mMDH1, AT4G04980, AT1G33970, AT2G40802, AT2G25570, AT4G01023, AT1G54355, AT5G60030, AT2G37478, NAP1;2, AT2G24592, AT4G10596, DIM1B, SOG1, AT3G58940, AT5G15030, AT5G40275, AT1G06550, CDKB2;2,
AT5G49850, AT5G59900, AT5G23380, LKP2, AT1G78922, AT3G14470, AT4G20420, RABA4a, AT3G17500, AT5G41490, AT4G17410, PHOT1, ARFA1F, AT3G02555, AT3G49890, LPPbeta, JAG, AT5G02050, AT5G24170, AT3G06145, AT3G50560, FEY, DSI-1VOC, AT3G60680, AT5G46040,
AT3G45560, RDUF1, AT5G62770, PHOT2, OSB3, AT4G39970, AT1G53250, AT2G21290, ABCI21, MIR775, AT1G65140, AT2G19280, AT4G31441, MUR1, AT2G07290, AT3G10430, AT2G20362, NPG1, CDC20.4, AT2G41950, AT1G12000, AT5G47730, AT1G68780, UNE14, AT5G47660,
RBP47C, AT4G03380, AT4G11560, GolS10, AT5G41660, AT1G44030, AT4G19380, AT5G61120, DRNL, AT4G39404, AT1G30590, AT4G02465, AT1G73920, AT2G10930, AT2G17410, CHX17, CYP705A32, AT3G50020, AT4G11175, AT2G38160, MYB59, CAT6, AT1G28760, AT2G20453, BHLH92,
AT5G40810, RLP5, EGY2, AT2G38100, OBP2, AT4G33970, ERO1, AT4G03250, AT1G31870, NAC032, AT1G73230, AT2G31220, AT3G42380, AT2G05420, AT1G50470, SYP52, AT3G06620, AT3G50850, AT2G45920, AT1G63190, HCF243, PHT3;1, BARD1, AT3G24480, AT1G76270,
AT4G17740, DRT102, LCR26, AT5G54150, AT2G09795, RPS15AD, AT3G62245, RWA1, RSZ22a, LAZ1, PUP2, AT1G40390, AT5G03870, ckl8, AT3G14170, HB40, AT5G38490, AT5G66562, FBW2, AT1G17520, AT5G18140, EBS3, AT4G39795, AT4G39753, RALFL10,
AT5G50915, AT4G03440, AT2G10602, FKF1, PUP5, BLOS2, AT2G46940, AT2G22730, AT4G39745, EMB2421, AT3G07750, PRORP1, AT2G45412, AT1G47265, AT1G11185, AT4G37820, CB5-B, HAP13, AT1G62850, AT3G24490, AT2G15020, 5PTase12, AT1G09590, AT5G61910, HCC2,
NFU4, SYD, AT5G56120, AT5G59670, UNE5, PXN, AT1G26773, AT1G32610, AT1G76350, TT4, AT4G16720, AT3G57450, ATGA2OX1, AT1G33530, AT3G59830, AT5G27860, AT4G03230, ANX1, GGPS4, AT3G18460, AT1G22290, AT3G13277, PGAZAT, AT3G25200, GPDHC1,
AT3G58370, PMT5, AT4G30500, AT1G74453, AT5G66330, FBS3, AT5G26262, AT4G07666, RUS6, PUM2, AT1G11540, AT5G44680, AT2G37200, AT5G24390, AT1G08350, AT5G52380, AT5G10504, AT3G13230, RAT5, AT2G24140, AT4G05630, AT3G55573, AT3G46700, AT1G59710, FTSH12,
AT3G03590, AT5G66980, AT5G58490, AT1G26940, MIR403, NRP1, AT5G12340, XPB1, PGSIP6, AT3G07150, AT3G49770, SMP1, AtPOT1a, RALFL21, AT4G11745, AT2G44600, AT4G17565, ESE3, TBL14, AT1G06070, MCM10, MYB1, AT3G50764, AT2G03250, AT3G28330,
Tic20-II, PEX22, AT5G06120, AT3G28590, AT4G15010, AT3G52690, AT4G34760, AT4G29250, AT3G17160, AT4G04315, AT2G33260, AT1G31370, AT1G27900, AT1G53820, GRF5, AT4G30320, AT1G07040, SCAR4, PFD1, AT2G30380, SYP125, AT4G10480, AT5G42250, DRL1, NET3A,
MIR158a, ASB1, AT1G26270, ER, AT2G38950, AT1G29600, ROPGEF12, ALG10, MKK7, SLD1, CHR17, AT2G15185, AT3G30247, AT5G14290, AT4G00910, AT3G14172, AT5G55610, AT3G57157, AT4G25900, AT1G35181, AT2G23680, RACK1B_AT, AT2G22880, BGAL17, AT3G24820,
HGL1, MEE12, NGA1, LNG1, GRF1, NUDX27, AT1G72141, AT2G24170, AT4G10030, AT5G15700, AT1G71300, LHCB4.2, FIP1, MOS1, AT2G14878, TCP4, AT4G35660, AT2G48080, AT2G43280, AT5G08565, AT2G10340, PIL6, AT3G49510, KCO3, AT3G58310,
RNEE/G, AT5G59662, MIR169i, DRB2, HDH, AT3G25240, AT1G27461, IBH1, AT3G45160, CRY3, PAP1, AT5G60940, AT1G49800, AT1G44478, AT1G04140, AT4G24790, AT1G35500, AT2G05518, AT1G55230, AT1G30845, AT2G42395, TOC34, AT2G41980, AT2G35750, CPK34,
AT3G43402, YUC4, AT1G15030, CPK31, CYCH;1, VAMP721, FEI2, BGLU12, MIR319c, AT5G01570, AT4G25780, AT2G34123, AT1G16790, AT3G14870, AT1G57660, AT2G28270, AT1G47578, AT1G68660, AT1G74205, TED4, STY17, AT4G30370, AT-IE, ERD6, AT3G11780,
AT2G04850, AT2G03500, AT4G01671, DUO3, AT5G44940, AGL18, AT4G24300, AT3G04890, c-NAD-MDH2, AT4G10000, OASB, AT1G27400, CYP706A5, AT1G20875, AT2G21210, AT5G20110, AT5G56700, AT1G51650, AT5G17970, AT3G55290, AT3G29791, RLP3, AT3G23955, AT5G03430, AGP24,
PSK3, LOG9, TIP3;1, SBT4.12, GHR1, MEE29, AT5G26146, AT1G28680, AT5G29070, AT1G78265, AT1G57850, AT5G65740, AT5G41380, AT3G21790, AT3G09630, AT1G64600, BZIP34, AT5G07740, AT3G16880, AT2G10560, AT5G11980, AT4G17700, AT5G05010, SPPL1, AT4G05380,
AT3G61763, AT2G07200, AT1G67510, AT5G47550, AT5G57860, AT3G60070, AT1G01450, ARF14, AT2G28690, AT3G44700, AT5G38386, AT1G02590, HTB11, IRX14, AT2G22360, AT1G80910, ATERDJ2B, AT4G20115, AT4G21110, RPS28, AT1G05960, ATHB54, AT1G60420, AT1G35180, AT3G10580,
AT2G30942, AT2G14000, AT2G42080, AT2G22795, SHW1, AT1G28080, AT5G61170, TOM7-2, HRS1, AT5G38810, AT1G51980, AT5G60140, AT4G01000, THH1, GEM, AT5G01595, AT1G74456, AT1G26350, AT2G28920, NUDT2, AT1G24270, AT1G16225, AT1G09026, RLP45, AT4G32930,
AT4G09731, SOT12, PGP1, AT1G20110, ASG7, GPS1, AT5G21090, AT4G12490, AT5G40470, AT4G39675, AT1G62410, AT4G18820, AT5G08220, ROS3, AT4G35837, PSI-P, AT4G30630, ZFHD1, AT3G06870, NRPD4, GLC, AT1G28830, AT2G43320, PSAO, AT5G17440,
AT5G19640, TAR2, AT1G80890, AT1G55240, AT2G10940, AT3G58390, RR20, EXPB3, GUS1, AT5G63900, BST1, TTN1, FBA7, AT3G45935, AT1G62330, AT2G33830, AT5G53260, AT5G53144, AT1G32020, SNOR105, TOM20-2, EDA6, AT1G69340, AT2G01370, HPY2,
NS1, AT1G73810, TADA, DHAR3, RBL4, AT3G48180, cpHsc70-1, AT1G21280, AT3G44440, AT1G20870, AT5G01350, AT1G76878, AT3G44190, AT4G03010, AT1G63240, IQD25, AT2G02900, AT2G47670, EMB2777, RING1, APX5, AT3G17060, AT4G28020, AT1G10310, PP2AA2,
AT5G25420, LACS7, HDT4, ATHM3, AT5G28465, ANNAT4, AT5G48130, AT2G31610, AT1G07705, GTB1, AT1G26976, JAL31, AT5G35737, AT1G20890, AT1G35400, AT1G80880, AT2G44660, sks10, AT4G38650, SRD2, AT1G60640, CCA1, DEL1, BAC2, AT4G26650,
AT3G25221, UBC30, AT1G30350, AT1G70200, DGL, AT4G34800, AK-HSDH II, ATCOAE, TRM11, FSD3, AT5G41030, AT3G62220, AT1G29830, bbx23, AT1G76660, AT5G57345, AT1G44085, AT5G66670, AT1G77700, AT5G05090, AT3G05152, OFP14, UBQ8, WAG1, RLK902,
GPX4, UMAMIT9, AT4G02880, AT5G04680, APRL7, TBL36, AT2G17670, AT5G16100, UMAMIT4, NADP-ME3, CPI1, AT5G18490, AT5G19473, AT3G24516, AT5G18730, AT2G19750, CYP71A14, VRN5, AT4G22610, AT4G20350, AT2G47310, AT2G43371, MIR856, RPL34, AT1G19210,
AT5G24840, AT5G19250, LECRKA4.3, EMB1968, URO, HAI2, AT3G18940, AT4G36230, AT2G36340, AT1G74270, AT5G06010, NAC097, HBI1, AT1G29418, HOL2, AT2G17043, AT4G20450, OST1, AT2G17830, AT2G41473, HKL3, 3xHMG-box1, CYP709B2, FAD7, AT2G30060,
DEG11, XYP1, BSL3, AT5G41020, AT1G49850, AT3G28918, AT2G45120, HSFA2, CRK15, AT5G65687, AT4G10660, UBC28, AT2G48160, HSFA6B, AT5G20740, AT3G19890, AT1G56680, SLK3, DHS1, AT3G27680, AT1G74250, TSK, GATA16, AT2G35747, AT5G02980,
AT4G31180, AT4G18450, SYP131, AT5G14130, AT3G23390, AT3G26930, AT5G17950, AT1G11920, NUB, AT1G47530, AT2G21300, DUF 10, AT4G24204, AT5G15815, AT1G23050, AT2G17785, TLP11, GPAT8, AT1G56310, AT3G60660, NRPB8A, KCS20, PME38, AT1G67855, AT5G37730,
AT1G19200, AT4G08730, CEL2, AT5G04420, PP2-A7, TEM1, AT5G11470, HVA22B, DREB19, GSTU8, AT5G17840, LCBK2, AT4G22000, AT4G10780, AT3G16080, NUP1, QWRF9, AT5G07140, AT3G42780, DL1B, AT3G21140, TDR1, AT4G40020, ZIP1, AT4G35720,
AT5G23903, AT4G39110, BGLU16, PRK6, ACHT3, AT4G28940, AT3G42630, AT5G09755, AT1G42440, RPA32B, AT3G28040, FH6, AT3G29180, AT5G41130, AT1G12938, AT4G00530, SMO1-2, AT5G40050, AT4G09850, BRL1, AT5G66564, PRXCA, SVB, AT1G76405, AT4G38020,
AT1G43666, AT2G37700, AT1G18340, AT5G54170, AT3G41761, CES101, PI4K GAMMA 1, AT5G40310, AT5G05750, AT1G65907, AT5G61920, PUM15, AT5G49200, HIR1, AT2G05920, AT5G48175, ATBETAFRUCT4, AT3G05940, AT5G01960, AT5G61470, AT3G44060, UBC22, NPC1, PERK12, AT1G01471,
AT5G10740, AGL8, SIP3, RL4, AT5G35910, AT5G03100, FBS4, AT5G41390, ZFN3, UMAMIT15, CPK19, AT1G73350, ARA-2, AT5G06165, AT5G23350, XDH2, AT5G24750, AT4G01593, ASE3, NUDT16, ACT12, PA200, AT5G02080, AT1G68140, AT2G37030,
GSTU3, LIP2, CYCD3;1, AT3G57965, AT5G24680, SK6, AT1G60690, AT5G49350, AT2G33280, AT5G12050, AT4G14819, GOS12, HAB2, AT4G38840, AT5G10745, AT1G17400, AT4G24310, AT5G62360, AT3G28630, AT5G05430, PnsL1, AT5G26114, SCRL6, AT1G58225, PMAT1,
CLE44, UGD1, AT1G19230, CPK5, AT3G07720, AT3G28480, AT1G28160, PREP2, AT4G37520, AT2G37000, AT1G09812, AT2G02890, AT3G02860, AT3G02590, AT4G39420, AT4G32510, AT5G13130, AT1G75530, PYL11, AT2G20613, ECT1, AT5G65380, AT2G01780, GLCAK, AT2G42388,
AT1G09690, AT2G29040, BAM4, AT4G24760, AT5G62840, AT5G14590, AT3G60750, SHN2, AT2G47710, AT2G21130, AT5G63085, MBF1B, HB52, AT3G28958, AT1G21395, AT4G31470, AT5G09770, AT4G14105, AT5G57080, AT3G01890, AT3G12590, AT2G35637, AT5G52370, AT5G15802, AT1G31400,
AT4G02920, AT3G52610, AT3G47010, BGAL14, AT3G61090, GH9B1, AT4G08035, AT4G26550, AT1G15120, AT5G46530, GAPC1, AT1G58120, AT5G25520, AT1G17430, AT3G59840, LBD37, AT1G79220, HTB2, AT1G28730, AT5G37890, AT2G45730, AT4G08260, FRUCT5, AT5G02700, mSFC1,
PRK2A, AT5G25230, AT3G15550, AT5G06610, TLP4, PRR2, AT1G18486, AT2G16595, AT2G41945, AT2G01510, AT4G31010, AT4G10925, AT5G40880, MIR168a, AT3G57810, AT4G13495, AT3G54680, AT3G01340, MSL6, RPS13A, COQ3, GPAT3, AT1G08845, EDF3, SVP,
AT3G25719, AT2G41170, AT1G15270, PEX3, AT5G56610, AT1G43770, AT1G05350, Tic22-III, NiaP, NAP57, MPK18, AT3G62240, AT1G80040, IGMT1, AT1G02740, AT2G19270, AT1G10190, SSL3, IMS2, NOL, AT4G08740, LIL3:2, AT2G16580, AT1G80865, AT1G21060,
LHCB4.1, AT4G27740, AT5G02520, MIR169j, CTF2B, CYP735A1, AT5G19580, ECT6, AT1G07120, AT1G35461, DAU1, AT4G11290, AT3G22040, AT3G43500, AT5G09780, AT5G41640, AT1G76550, PMM
